Gene set: abnormality of the nervous system
Species: Homo sapiens
Database: Harmonizome dataset HPO Gene-Disease Associations
Description: An abnormality of the nervous system. (Human Phenotype Ontology, HP_0000707)
Link: http://compbio.charite.de/hpoweb/showterm?id=HP:0000707
Set type: phenotype
Association: gene-phenotype associations by mapping disease genes to disease phenotypes
Measurement: association by data aggregation

Genes (2100):
PAK3, CYP27B1, KRT86, SLC25A13, COQ2, SCN5A, ADAM9, MIR17HG, SMAD4, PCNT, PGAP2, RP2, SMCHD1, GATA3, EPOR, SNRNP200, B3GALNT2, NOTCH3, MPLKIP, PROC, AP5Z1, ANG, GMPPB, XPA, HMGCL,
GPSM2, RAB28, HLCS, COLEC11, TUBB2A, DKK1, VANGL1, MTM1, SMPD1, SIX3, FMR1, SLC25A15, NDUFS1, WASHC5, GDAP1, DIS3L2, DDB2, SLC39A4, SELENON, OTX2, PAX1, SCN11A, HARS2, MBD5, RUNX1,
MEOX1, AQP2, TTC19, CDKN1C, TMCO1, ABCA1, ERCC2, FGD1, TBC1D24, MPC1, KCNMA1, GALK1, TSPAN7, ZEB2, FAM20A, NKX2-5, SKI, RNASEH2B, WNT7A, RARS2, PNPLA2, MEIS2, DYNC2I1, TBXAS1, HBB,
CDT1, CHN1, FAM20C, MESP2, SMARCA4, NR2F1, ST14, GUCA1B, STRADA, CYP27A1, ACTA2, RFC2, ZBTB24, BAP1, RET, CPAP, RANBP2, TBCE, SBDS, ATP2B3, MKS1, AMER1, ARFGEF2, GRIN1, PRTN3,
NOD2, AIFM1, IVD, GRN, KISS1R, SMN1, GALNTL5, BMS1, MCM4, ACP2, RIPK4, MYH7, CRBN, RNF170, PANK2, CYBB, TCN2, RPL35A, ADAMTS13, JAK3, NOG, CTSC, ZNF711, CPA6, KIF11,
GLYCTK, SLC25A19, SOD1, SYNGAP1, TGFB1, PSMC3IP, MANBA, CASK, MYO5A, SERAC1, C4A, WNT3A, MMADHC, EIF4G1, PLA2G6, REEP2, CDK5RAP2, METTL23, ADK, DGUOK, PCDH15, MTO1, GAN, MKKS, ERCC6,
MN1, ALG2, ACAN, ADRA2B, MT-ND5, RAB3GAP1, HTRA2, ITCH, ITGA7, NBN, COL7A1, AMT, POMT2, RARB, AVP, ALDH4A1, POU1F1, HSPB3, COCH, DNAJB6, PRKCSH, TARDBP, MCCC2, ANKRD11, CLIC2,
ACSL4, SALL4, EMG1, STAT1, CHD2, COL6A1, LEMD3, ATXN7, VTI1A, FANCE, ATP6AP2, PHF6, LRP5, SIX1, HADHB, POMC, FGG, RECQL4, SGCD, PPT1, ERMARD, THRA, PRDM5, TACR3, SLC20A2,
GP1BB, NDUFAF6, MT-CO1, TRPV4, L2HGDH, NSUN2, MTRR, ACY1, SLC5A2, NTRK1, POMGNT1, ERBB4, HIRA, POMK, FGF14, SLC29A3, KBTBD13, ATP1A2, VSX1, CSF1R, GABRD, SFXN4, POC1B, COX20, CCT5,
PRKCA, UQCC2, LHCGR, DYNC1H1, GDF1, RPS29, WFS1, DKC1, TOP2A, LRSAM1, PEX14, PTPN11, SLC6A2, SLC6A3, JAK2, PRPH2, SHH, PET100, COG8, KCNA1, BPNT2, RUBCN, LRRK2, MECP2, KRT17,
HYLS1, PDZD7, FUS, PRPF3, CACNG2, MSH6, PROM1, PDSS2, MT-TE, PNPO, TULP1, LBR, RAB7A, RNF213, KIFBP, RPS19, HCFC1, NR4A2, SYNE1, GCM2, CTSD, NAGLU, ACADM, VLDLR, ASNS,
STAT4, SNIP1, TBX6, SOST, MCPH1, MFN2, DYSF, JAG1, FOXI1, DARS2, TGIF1, ZNF513, BMP2, SLCO2A1, MYH8, COL6A2, CRYAB, WDR62, D2HGDH, ARSA, GHRHR, DNAJC5, AAAS, XPNPEP3, CD96,
SPG7, KRT16, ZNF81, RFXAP, TGFBI, GALE, PSAP, AASS, MIPOL1, PDYN, MOCS2, SERPING1, ATXN10, ZIC2, SURF1, VPS53, PRKACA, RAB18, DIAPH3, LGI1, SEMA3A, SAT1, KRT18, CSTB, HLA-B,
OSTM1, RFX5, MED12, CYB5R3, LMNB2, GNE, PRPF6, UROD, GH1, TAT, TDP1, ELAC2, PCYT1A, CLRN1, BCKDHA, MARS2, KIF5C, GAMT, GJB2, NCF1, SLC46A1, KRT81, ABCC9, SMAD3, PNPLA6,
IL2RG, SEMA5A, PCK1, MUC1, LMNB1, MASP1, FN1, MED17, ST3GAL3, GCSH, DRD5, PRSS12, SHROOM4, CPT2, TBX2, HTRA1, NDUFA9, PHKA2, MTR, RTN2, SERPINI1, ATXN1, CHCHD10, NEB, FKBP10,
RGS9BP, STT3A, FKRP, AMN, AARS2, ARSB, RYR1, IDH3B, INPP5E, SIGMAR1, CUL4B, PMS2, NRL, SCN1A, CDON, ABCD4, WNT10A, GPC6, RAB23, NKX2-1, NDUFS2, ALG11, EIF2B4, ZC4H2, TIMM8A,
NEK1, FLRT3, KANK1, CLCNKB, EDNRA, CLCN2, SOX11, ARHGEF10, COL1A1, SETBP1, GLI2, MGP, FANCD2, WDR45, LIPN, PRRX1, POLR1C, EXT1, MSX2, HAX1, PRPF8, CAVIN1, UBA1, EXT2, OPTN,
TMEM138, LZTFL1, NRTN, SMARCA2, OCRL, RMND1, ERLIN2, NOP56, HRAS, KCNJ8, FIG4, ORC6, PEX5, RPGRIP1L, CAMKMT, MMACHC, PTH, IRX5, PHOX2B, BEAN1, PLEC, MBTPS2, NDUFAF1, FKTN, SLC12A3,
PALB2, SPATA7, COL11A2, ABCB7, ANO5, IL12B, NSD1, HOXB1, SH2B1, SDHB, LHX3, ALDH18A1, COG5, TGFB2, SF3B4, SLC5A5, GNPAT, PIK3CA, WNT5A, SBF2, SCN1B, LMNA, TRIM37, CLPP, CNTN4,
KLLN, UBE2A, DISC2, GALC, GSN, MVK, BBS12, DICER1, PIGO, UBB, XK, DPM2, MMUT, DDHD2, SPTBN2, LDB3, OTC, MAN2B1, YAP1, THRB, HOXA1, DLG3, GMPPA, PHF8, GNPTAB,
POLG, DNMT1, PTCH1, GNS, OPN1LW, GUCA1A, UPF3B, LIFR, SYT14, AGL, POMGNT2, PDE6H, IL1RAPL1, ESCO2, PMS1, ALDOB, MPST, CC2D2A, HSPB1, FKBP14, ALX3, GRIN2B, SGSH, DLAT, SAMHD1,
ASXL1, CBS, VDR, LAMA1, GPC4, BTD, SLC7A14, GRIK2, IFIH1, PSEN1, FOXE1, SLC35C1, GLI3, INSR, MEF2C, IL23R, ASAH1, TSEN34, DNM2, MID2, CLIP2, CRH, DST, RBPJ, BOLA3,
KIF1A, SNAI2, EPB41L1, SYP, WNT1, FGB, NHS, ALG6, EYA1, DUSP6, ADAMTS2, MT-TK, DNAJC19, ANTXR1, NCF4, EFNB1, MT-ND1, HMGA2, CNGA1, MTFMT, ABCD1, MC2R, SPINK5, TFG, FTO,
RAB27A, NME1, TUBA1A, APOE, CNBP, XYLT1, CTNS, GCK, GNAL, CFI, KIT, ALX1, PDE6G, HADH, MPDU1, DHCR7, BCAP31, MT-CO3, TET2, HYCC1, FAM111A, SNCB, SGCE, LMBRD1, IDH2,
DOK7, SUCLA2, EP300, ZNF469, HGSNAT, TRAPPC11, PCDH19, USH1C, ALG13, ARVCF, DCX, C12orf57, COL4A1, HCRT, MUSK, TUSC3, GYS2, CDH15, CYBA, GAA, MT-ATP8, SCN2A, ADGRG1, C19orf12, LYST,
CHRNG, KRT83, MATN3, ANK3, B3GLCT, NHLRC1, CA8, NOTCH1, ZFP90, RP9, ZBTB18, CHRND, ATP7A, MYL2, LFNG, MT-CYB, PCARE, PABPN1, DSG4, SEC63, ZNF674, ARSL, ALX4, ORC4, SRPX2,
APP, PTH1R, FBP1, GTF2IRD1, ALDH1A3, FAM161A, WAS, DDHD1, PRKN, PRPF31, P3H1, CLCF1, BCS1L, KCNT1, CNGB3, SPRY4, HADHA, SLC22A5, CCNQ, SLC1A1, SETX, GNB4, CTNNB1, CP, FANCG,
MLH3, COX14, KRT5, GPI, VPS35, SLC25A22, YARS2, PCCA, EPHX1, CREBBP, MAMLD1, RIMS1, PIEZO2, SPART, PEX2, COQ9, SRD5A3, HOXD13, PLCB1, COLQ, PDK3, PEX7, TRH, MCOLN1, BEST1,
BMP1, CACNA1S, TAFAZZIN, PRPS1, SDHAF2, TERT, CDKL5, B3GALT6, ALDH5A1, PIK3R5, GPHN, CRB1, IDH1, GNAT2, TFAP2B, FLNA, HTT, NDRG1, MPL, PEX26, ALDOA, GIGYF2, COL1A2, NEU1, F10,
GATA2, IMPG2, ATP1A3, BMPER, TSFM, SRCAP, TCF12, HCN1, TACO1, SLITRK1, MT-TS2, IMPDH1, PAFAH1B1, LRPPRC, SLC6A19, WHRN, BRAF, EGR2, PEX3, SAR1B, B9D2, NDUFS3, DARS1, AMPD2, DPM1,
APOB, ABCD3, POR, TNFRSF13B, ITM2B, HFE, KRT6A, SLC26A4, USB1, B3GNT1, RPGR, ACADVL, LHX4, AP1S1, SLC7A9, NDUFS8, STIM1, NR3C1, ARL6, GDF6, COL3A1, TMEM70, NGF, PQBP1, ATXN8,
KIF5A, IYD, ACTG1, ATXN2, NDUFA12, NSDHL, MAPK1, ZDHHC9, FH, ATRIP, TPM2, HARS1, CLP1, TLR4, NCF2, NSMF, ACAT2, CLCNKA, TECPR2, CCDC78, PROKR2, SLC25A12, ABCA12, KRIT1, VRK1,
TECR, MYH14, CEP126, SC5D, ZFYVE27, HLA-DPB1, FGFR2, DCAF17, RAD21, ADNP, SLC2A10, TK2, APOA1, RBM8A, PNPT1, CARD9, CRADD, SCP2, AUH, LEPR, LRRFIP2, FOXP2, NPC1, NLRP12, KIF2A,
CYP7B1, ZNF41, MAP2K1, CYFIP1, TSHB, PRODH, MEFV, PRKCG, WDR11, RBP3, TUBG1, DHCR24, ANKH, PNP, LPIN2, TSEN2, ROBO3, PMP22, AGPAT2, ACTB, NDUFA10, FBXO7, AGXT, NDN, CCND2,
PDGFRB, CNTNAP2, SH2D1A, DCC, SLC25A4, DPYD, NDUFAF3, NOP10, ASS1, TBX15, MC1R, STAT5B, CACNB4, TUFM, GJC2, PGAP1, VAPB, NDUFV1, LIMK1, CEP290, GATM, THPO, SLC1A3, DNMT3B, SPEG,
CPLANE1, KLHL7, ABCA5, ELOVL4, HESX1, SMOC1, EZH2, RTEL1, KRT6B, MAOA, ERCC6L2, CAMTA1, GNAQ, PKD1, CNNM4, SLC24A5, RRM2B, NDUFA1, PHF21A, GOSR2, GLA, AGTR1, ARG1, MFSD8, SLC19A3,
AP4M1, ENG, GLB1, RBM28, MPV17, SMARCB1, DDOST, ACO2, RAG1, TPK1, ALMS1, CHRNA4, GUSB, EPM2A, EIF2AK3, POC1A, SPG21, SLC12A6, DHTKD1, OPA3, AVPR2, RBBP8, PRPF4, CLN3, LRP4,
ADAT3, AMMECR1, TMEM67, GFPT1, RFT1, NDUFB3, TPRN, CHEK2, PSMB8, GM2A, ADAR, PINK1, COX10, PRKRA, DAG1, OBSL1, ARHGEF6, POLH, TSC2, CACNA2D4, AFF2, ARNT2, WDR35, IFT140, BRAT1,
ALG12, ADAMTS10, KLHL41, NELFA, FARS2, LAMB2, ZBTB16, SMARCAL1, CFAP418, FOXL2, SMARCE1, ZSWIM6, FTL, LEP, BTK, DCTN1, AMACR, KCNQ2, ACVRL1, DOCK6, SEMA3E, RAB39B, F7, RBM10, SALL1,
DEPDC5, CTC1, CCDC22, TBC1D20, MPDZ, NR2E3, TTPA, NUP62, PDE6C, HES7, KCNQ3, PHGDH, EPG5, COX4I2, LITAF, GNA11, ROM1, BUB3, TGFBR2, MGAT2, MNX1, NDUFAF4, RELN, ARID1B, BCL2,
ATIC, CHST3, GALNS, MATR3, L1CAM, RMRP, ORC1, PHC1, NMNAT1, NPHP4, DYNC2I2, AHDC1, DOCK8, FANCI, SNX10, MT-TW, ZBTB20, INVS, MLC1, PAX6, SPTLC1, ARID1A, CHMP2B, MAP2K2, PPP2R2B,
FOXC1, PEX13, COL4A2, ATP8A2, WASHC4, DCAF8, AP4E1, CIITA, PIK3R1, LIPA, AGRN, DSE, PIGN, SLC2A1, SCNN1G, MMP13, POLG2, GDF5, CLCN1, HPRT1, RAB40AL, BBIP1, VAX1, FGF17, PGAP3,
ERBB3, LAMP2, AP3B1, ARL2BP, SLC25A20, EDA, ACVR1, SCO2, TCTN1, SEMA4A, MPZ, TPP1, TPI1, COL6A3, ABCC8, STAMBP, RPS24, MT-TQ, ERCC8, CCBE1, PLEKHG5, CACNA1F, DUOX2, POLR1D, TUBB3,
PORCN, ACTA1, ATL1, CASR, EPCAM, LARS2, CCDC8, TBC1D7, FOLR1, SDHAF1, TBP, SBF1, MT-ND4, DCHS1, ALDH3A2, HSPD1, NF1, LMX1B, AARS1, EFEMP2, DBT, DMPK, G6PC3, KCNJ11, ZNF592,
POMT1, EXOSC3, SAG, DDC, AIRE, ASCL1, PITX2, AFG3L2, PRRT2, GFER, SLX4, RIT1, LINS1, MAN1B1, TNFSF4, CHRM3, AP1S2, FSCN2, SLC35A3, DNASE1L3, CIB2, HSPB8, CORO1A, FXYD2, HBA1,
GNAI3, DYM, LTC4S, H19, IGF2, PPOX, PROS1, ATL3, GDF3, MEN1, FLVCR2, MT-TL1, TWNK, IGHM, CEP41, EDNRB, ALG3, GFM1, PROP1, PIKFYVE, STT3B, FANCA, CC2D1A, ADCY6, COL9A2,
B3GAT3, KRAS, POLR3B, CHST14, KIZ, PTPN22, BMPR1A, ETHE1, POLA1, SCN9A, C2CD3, PGM3, PLOD1, TBX1, ZNF423, FRAS1, ACADS, ARHGAP31, SUOX, TARS2, DBI, SP7, NFU1, ELN, NECTIN1,
SATB2, CYP11A1, IL17RD, PIK3R2, GBA1, CFL2, GDF2, TSEN54, NAGS, COL10A1, INF2, SCARB2, YARS1, HPD, CRPPA, NPHP3, SLC52A3, STUB1, KCNJ10, ACE, ATP10A, CDH23, COQ8A, TTR, NFIX,
RPE65, CHRNA7, NHEJ1, EIF2B2, TMEM237, PYCR1, ATXN8OS, SLC7A7, IDS, LAMB1, DYRK1A, PHYH, CST3, GLUL, DMD, EYS, MCCC1, MAPT, KIF1C, EWSR1, HERC2, NFKB2, RAF1, TG, ATXN3,
TUBB, PDSS1, GLUD1, CHST6, SLC33A1, PGK1, B4GALT7, DPP6, RNASET2, TNFRSF11A, FTSJ1, DNAI1, AR, TUBGCP6, WNT3, LHX1, KMT2A, CAV1, NOTCH2, B9D1, CTDP1, TGM1, MOGS, GARS1, SLITRK6,
DDX59, SLC5A7, HACE1, KIF7, SLC34A3, GDI1, TRAPPC9, PHEX, FBXL4, RDH12, GATA4, PAX2, BRWD3, HACD1, EFTUD2, GJB1, OPA1, VPS33B, TBX3, BCR, ORAI1, TIA1, KIF1B, HMGB3, RNU4ATAC,
DYNC2H1, ALG1, IGBP1, ITGA2B, GFAP, FOS, GJB4, SLC3A1, SQSTM1, AHI1, NOL3, LPIN1, EIF2B5, WDR81, MLYCD, CCN6, UROC1, PTEN, BMP4, HSD3B7, CACNA1D, HMBS, PLOD3, CYP26B1, SSTR5,
PEX1, PER2, PDE4D, ATP5F1E, MTRFR, CNGA3, TNNI3, AIPL1, KCNK9, UBE3A, MAK, BMP15, SDHA, JAM3, OTOF, TREX1, FOXG1, GBE1, MOCS1, C8A, CHKB, STX11, CDK4, CCDC88C, LTBP2,
ZFYVE26, BAZ1B, FOXP1, TTBK2, TCF3, KDM5C, PRKAR1A, ETFDH, ALOX12B, NLRP3, KCNJ13, HPGD, DNAJB2, PRKAG2, RFXANK, KAT6B, CILK1, CTSA, GYS1, NEFL, MYH3, HSD17B10, CTLA4, C5, BDNF,
ANOS1, CBL, GCLC, RAPSN, QDPR, ERCC1, KARS1, DDX11, SKIC3, ADA2, ERCC5, UROS, RPL15, RETREG1, HHAT, PDCD10, FAT4, KIF22, DHDDS, CTSH, PRDM16, CHRNE, NRXN1, MAGEL2, FOXRED1,
SPG11, KCNAB2, DACT1, ELOVL5, PFN1, ABHD5, TYROBP, MRE11, EDA2R, TCOF1, ETFA, CHUK, CHL1, SLC17A5, FTCD, BBS2, ATRX, NSD2, SIX5, RPS6KA3, BBS10, FADD, NT5C2, MAFB, COMP,
MT-ND6, SLC35A2, SLC19A2, LRMDA, PTF1A, FLI1, PSPH, SNCA, TNFRSF1A, DNMT3A, SIM1, CAPN3, HS6ST1, VPS37A, CYP2R1, WT1, MTTP, CYP11B2, ARX, TACSTD2, IL17RA, KNL1, FLNC, MOG, LYRM7,
FREM1, SDCCAG8, BSCL2, SH3TC2, MTMR2, XPC, ATP13A2, HDAC4, CUL7, GRM1, NDUFS6, MMAB, GTF2H5, CEP164, ANK1, PDE6A, SHOC2, PUF60, TRIM2, FBXO38, SEPTIN9, TGFBR1, AIMP1, COA5, BLNK,
GLE1, GATA6, HDAC6, C8B, TRHR, SLC13A5, WIPF1, ST3GAL5, BCKDK, GPR143, GNAO1, TPO, ARHGEF9, CD79B, GTF2I, VCP, DDR2, RXYLT1, THAP1, RPIA, IKBKG, TCF4, PTPRQ, SOS1, PCNA,
CISD2, CDKN2D, UFD1, WNK1, DPM3, FANCF, NDUFV2, MT-ND2, ITPR1, ELP4, TINF2, SUCLG1, ERBB2, RAI1, TREM2, RGR, ZDHHC15, TWIST1, ZNF365, KCNJ1, F13A1, BBS9, KDM6A, CCM2, SPTLC2,
QARS, CNTN2, CANT1, PAX8, CA4, FANCC, NPHP1, B4GALNT1, VPS13A, ACSF3, PDE6B, TMEM216, SDHC, RPS10, GJB3, EVC, FA2H, KANSL1, RLBP1, MYD88, PDGFB, ATP6V0A2, SZT2, SIX6, NDUFA2,
FXN, CDKN1B, NRAS, TGFB3, KMT2D, ANO10, ERCC3, ALAD, KPTN, TRPS1, RPS26, CPOX, DNM1L, CHRNA1, PEX6, NDUFS7, GABRG2, DNA2, CNTNAP1, IBA57, COL9A1, SLC2A2, PDHA1, NAA10, TH,
PTCHD1, ELP1, PSAT1, SYN1, TMEM231, PIGV, DUOXA2, CLN5, PEX11B, BIN1, OSMR, MTPAP, PDHX, ATP2A2, EIF2B3, ALG9, DOCK7, SECISBP2, CLN6, ASL, PC, TP63, NTRK2, ATR, SLC16A2,
SCARF2, FOXC2, RPGRIP1, RAD51C, ETFB, REEP1, SOX3, COX15, TCTN3, HBA2, PDE11A, RAB3GAP2, IFT172, MRPL3, SETD5, FEZF1, AGGF1, HEXA, SUFU, PGM1, GABRA1, MGME1, ERF, CDHR1, VIPAS39,
MERTK, TBL2, CRX, ECE1, HEXB, RNASEH2C, MDM2, EIF4A3, FLVCR1, SPAST, VANGL2, CHD7, AGT, UQCRQ, SLC6A8, ATPAF2, FGF8, FSHR, CRKL, AHCY, CDR3, PLG, MT-TP, LRRC8A, TPM3,
SYNJ1, GNAS, EARS2, TRIM32, MYO7A, TNFSF11, PEX19, PEX12, SNRPN, ALPL, FGF3, RP1, COMT, ATCAY, PRICKLE1, SACS, SH2B3, COQ6, TBX4, MITF, AKT1, JPH3, CDR1, MLH1, TUBB2B,
NIPAL4, CPS1, SCN8A, PLP1, HNF1B, SEC23A, LIAS, GNRH1, TAF1, CASQ2, GRIN2A, CEP83, VPS13B, PARK7, TRPV3, TCAP, ADAMTSL2, ZIC3, OCLN, ALS2, LRP2, FUZ, KIF4A, MAT1A, TERC,
HIC1, FAH, ZNF335, DIP2B, PCBD1, NDUFAF2, STRA6, GATA1, GSS, ERCC4, FLII, NEXMIF, AGA, UNC119, MED23, HIBCH, EGF, CACNA1A, NF2, DPYS, AP4B1, PUS1, TUB, BRCA2, FANCL,
EOGT, COL11A1, ALDH7A1, OPHN1, MRPS16, TNXB, FBN2, RPS7, SERPINA7, DOLK, OPN1MW, FLNB, CD59, FBN1, ABAT, ADCY5, RAX2, RAG2, NLGN4X, ACAD9, WDPCP, SLC26A2, LAMA2, PAH, PNKD,
DLD, NIN, MSH2, KCNJ5, AP4S1, TOPORS, HLA-DRB1, USP9X, P2RY11, TFAP2A, DHFR, ACAT1, FMO3, STAC3, NALCN, ITGB3, IL12RB2, SNAP29, COL9A3, BUB1, DHH, TBX19, PITPNM3, LARP7, BBS5,
DES, GAD1, NPC2, CEP135, CLEC7A, AIP, TCIRG1, APC, GJA1, NUBPL, PHKG2, IL10, RPL5, LCA5, MT-TH, CEP63, RASA1, DBH, VARS2, SOX2, SLC16A1, SLC25A1, HMGCS2, IL17F, RNF168,
SOX10, BAG3, IQCB1, KCND3, REN, NHP2, CUBN, COL18A1, NGLY1, GORAB, ASPA, GUCY2D, CDC6, MT-TS1, CTSF, FANCB, PRNP, LRAT, GLRB, PSEN2, TP53, MAGT1, EIF2B1, MYH11, SLC6A20,
LDHA, NDUFB9, EMD, HSD17B4, ADSL, COX6B1, DEAF1, LORICRIN, ABCA4, KCNV2, IGLL1, SMC1A, PIGL, HLA-DQB1, IFT80, PTCH2, SOBP, TUBB4A, DNAJC6, CD79A, KCNE5, TRMT10A, ACTG2, ARMC5, ROGDI,
RPS17, COX7B, TCTN2, IQSEC2, B4GALT1, HUWE1, HEPACAM, LARGE1, SLC45A2, PDE8B, ARL13B, GDNF, TAC3, OGDH, COG6, NDE1, IGF1R, COG1, PPM1B, FGFR1, GPX4, RB1, GRIA3, KCNQ1OT1, CA2,
STXBP1, COG4, FGF23, UPB1, AKT2, LIN28B, CHMP1A, POLR3A, CLN8, UMPS, ANO3, PRF1, SLC9A6, NECAP1, TRAF3IP2, SCNN1B, DRD2, GALT, TTN, PMM2, IDUA, ATP5F1A, BUB1B, ATN1, GK,
SLC30A10, TNNT1, BLM, BICD2, UBR1, KIRREL3, SLC6A5, UBE3B, PREPL, GNPTG, FGFR3, SHANK3, CYP2U1, MID1, HDAC8, COL2A1, GLDC, WRAP53, POT1, WRN, TYMP, FHL1, NIPBL, BRIP1, ATP7B,
UGT1A1, ABHD12, CHAT, BBS1, SMC3, BCKDHB, COASY, CEP152, RPL26, HSPG2, BCL6, EVC2, CBLIF, GUCY1A1, OFD1, PIGT, OCA2, TNF, EEF2, ASPNAT, CPT1A, CALR, EBP, CRYGC, MT-CO2,
PLCD1, GLRA1, MYOT, IGHMBP2, EHMT1, NDUFAF5, KRT8, APTX, AKT3, CDKN2B, SNX3, SLC52A2, STIL, BCOR, USH1G, KCTD7, RAD50, DLL3, IRF6, TUBA8, SUMF1, NIPA1, CSPP1, LAMC3, ADGRV1,
TRPM6, DYRK1B, NDP, AGK, MT-TF, ABCC6, CNGB1, MTHFR, SIL1, LETM1, ATM, TOR1A, NDUFS4, TSC1, TTC8, SGCA, MLX, TSPYL1, NAGA, STAG3, KCNJ2, MRPS22, RTTN, SP110, RGS9,
TRPA1, PRCD, CDKN2A, SDHD, UBQLN2, RPL11, GCDH, PTS, PCCB, TMLHE, PDP1, ASPM, CTNND2, VHL, BBS4, IFT27, GJB6, BBS7, EDN3, RNASEH2A, A2ML1, FNBP4, CTCF, GBA2, ECM1,
PRX, SLC36A2, VAMP1, HFM1, RYR2, PIGM, INS, PEX10, CTSK, DPAGT1, IGF1, KRT14, SPR, MEGF10, RUNX2, GHR, PAX3, MED25, FGD4, FUCA1, RHO, PNKP, SLC4A1, ACADSB, SLC39A13,
STS, TAF2, NTNG1, BSND, CYP24A1, FGA, SEPSECS, HINT1, SMS, PROK2, MMAA, ROR2, VPS45, ZMPSTE24, CEP57, FANCM, SLC2A3, CLCN7, FOXF1, NR5A1, CHRNA2, ACOX1, SPRED1, HCCS, CLDN16,
GRIP1, RNF216, THOC6, YWHAE, SPTAN1, SLC12A1, TSHR, FREM2, MYCN, NEK2, CLMP, RD3, LIG4, TTI2, CRLF1, PEPD, PIGA, PRICKLE2, CNTN1, UCHL1, CHRNB1, GABRB3, KISS1, EMX2, CERKL,
CA5A, SCN4A, PEX16, ALK, CYP4F22, FASTKD2, TYR, USH2A, NDUFA11, WWOX, PDE6D, HK1, AGTR2, PDGFRA, PTDSS1, SOX9, TMEM165, KCNC3, TGM6, MMP2, SLC4A4, GCH1, GPC3, IER3IP1, C9orf72
